Organism: Mus musculus
Source: miEAA, GO Annotations indirect mature

microRNAs (16):
- mmu-miR-1943-5p
- mmu-miR-3473a
- mmu-miR-340-5p
- mmu-miR-425-5p
- mmu-miR-185-5p
- mmu-miR-153-3p
- mmu-miR-692
- mmu-miR-883b-5p
- mmu-miR-297a-5p
- mmu-miR-203-3p
- mmu-miR-19b-3p
- mmu-miR-882
- mmu-miR-3067-5p
- mmu-miR-17-5p
- mmu-miR-199a-5p
- mmu-miR-301b-3p

microRNA set: regulation of ventricular cardiac muscle cell action potential (GO:0098911)
